Organism: Macaca mulatta
Source: Gene Ontology annotations
Aspect: molecular function
Evidence codes: IBA biological aspect of ancestor; IEA electronic annotation

Genes annotated directly (5):
- PDCD11 (programmed cell death 11): enables, IBA
- RRP9 (ribosomal RNA processing 9, U3 small nucleolar RNA binding protein): enables, IEA; IBA | contributes to, IEA
- TBL3 (transducin beta like 3): enables, IBA
- UTP25 (UTP25 small subunit processome component): enables, IBA; IEA
- UTP6 (UTP6 small subunit processome component): enables, IBA

Genes annotated directly: enables, IEA (5):
DHX37, ISG20, PRKDC, SNU13, XRCC5

GO term: U3 snoRNA binding
Binding to a U3 small nucleolar RNA.
Identifier: GO:0034511
Parent terms: is a snoRNA binding
